Organism: Mus musculus
Source: miEAA, GO Annotations indirect mature

microRNAs (19):
mmu-miR-345-3p mmu-miR-467f mmu-miR-5125 mmu-miR-362-3p mmu-miR-1896 mmu-miR-874-3p mmu-miR-3110-5p mmu-miR-3087-3p mmu-miR-329-3p mmu-miR-466f-3p mmu-miR-3064-5p mmu-miR-3470b mmu-miR-129-1-3p mmu-miR-129-5p mmu-miR-669c-3p mmu-miR-466q mmu-miR-335-3p mmu-miR-3085-3p mmu-miR-129-2-3p

microRNA set: m-AAA complex (GO:0005745)
